# positive regulation of cell aging

Organism: Homo sapiens
Source: miEAA, miRPathDB GO Biological process mature

microRNAs (17):
- hsa-let-7a-5p
- hsa-let-7c-3p
- hsa-miR-125b-5p
- hsa-miR-126-3p
- hsa-miR-138-5p
- hsa-miR-152-3p
- hsa-miR-155-3p
- hsa-miR-155-5p
- hsa-miR-16-5p
- hsa-miR-181c-5p
- hsa-miR-185-5p
- hsa-miR-196b-5p
- hsa-miR-199a-5p
- hsa-miR-200c-3p
- hsa-miR-296-3p
- hsa-miR-543
- hsa-miR-92a-1-5p
